endosome membrane
Homo sapiens, Harmonizome dataset GO Cellular Component Annotations 2015

The lipid bilayer surrounding an endosome. (Gene Ontology, GO_0010008)

Link: http://amigo.geneontology.org/amigo/term/GO:0010008
Set type: cellular component

Genes (345):
ABCA2, ABCA5, ABCA7, ACAP1, ACAP2, AMN, ANKFY1, ANTXR1, ANTXR2, ANXA2, ANXA6, AP1G2, AP3D1, AP5M1, AP5S1, APOB, APPL1, APPL2, ARF6, ARHGAP32, ARL8A, ARL8B, ATG9A, ATP11B, ATP6AP1,
ATP6V0A1, ATP6V0A2, ATP6V0A4, ATP6V0B, ATP6V0C, ATP6V0D1, ATP6V0D2, ATP6V0E1, ATP6V0E2, ATP9A, B2M, CAV1, CD14, CD164, CD1A, CD1B, CD1C, CD1D, CD207, CD300LG, CD320, CD63, CD68, CD8B, CFTR,
CHMP1B, CHMP2A, CHMP2B, CHMP4A, CHMP4B, CHMP4C, CHMP5, CHMP6, CLCN3, CLCN4, CLCN5, CLCN6, CLEC16A, CLIP3, CLVS1, CLVS2, COMMD1, CPTP, CUBN, CYB561A3, DCSTAMP, DIO3, DKK1, DNAJC13, DTNBP1,
EEA1, EGFR, EHD1, EHD2, EHD3, EHD4, ELAPOR1, EPHA4, EPHA8, EPHB1, EPS15, ERBB2, FCGR1A, FCGR1BP, FGD2, FIG4, FZD5, GALNTL5, GGA1, GGA2, GGA3, GNPNAT1, GOLIM4, GOSR2, GRB14,
HGS, HLA-DMB, HLA-DOA, HLA-DOB, HLA-DPA1, HLA-DPB1, HLA-DQA2, HLA-DQB1, HLA-DQB2, HLA-DRA, HLA-DRB1, HLA-DRB3, HLA-DRB4, HLA-DRB5, HLA-E, HLA-F, HLA-G, HPS6, HSD17B6, IFITM3, IKBKE, INPP5B, INSR, IRAK1, IRAK2,
IRAK4, IRF7, ITM2B, KCNH1, KIAA0319, KIF13A, KIF16B, KREMEN2, LAMP1, LAMP2, LAMP5, LAMTOR1, LDLR, LDLRAD4, LEPROT, LLGL1, LRP6, LY96, MAP3K7, MARCHF1, MARCHF2, MARCHF3, MARCHF8, MCOLN1, MICALL1,
MITD1, MMD, MMGT1, MRC1, MTMR2, MTMR4, MVB12A, MVB12B, MYD88, MYO1B, NCF4, NDFIP1, NDFIP2, NDRG1, NPC1, NSG2, NTRK1, NTRK2, OCA2, OCRL, OSBPL11, OSBPL9, PACSIN2, PARM1, PI4K2A,
PIKFYVE, PIP4P1, PIP4P2, PLD1, PLEKHB2, PLEKHF1, PLEKHF2, PLIN3, PMEL, PMEPA1, PML, PRAF2, RAB10, RAB11A, RAB11B, RAB11FIP2, RAB11FIP3, RAB11FIP4, RAB11FIP5, RAB12, RAB13, RAB14, RAB15, RAB17, RAB22A,
RAB23, RAB27A, RAB27B, RAB35, RAB40A, RAB40AL, RAB40B, RAB40C, RAB5A, RAB5B, RAB5C, RAB8A, RABEPK, RAP2A, RAP2B, RAP2C, RBSN, REP15, RET, RFFL, RHOB, RHOV, RILP, RNF13, RPS27A,
RUFY1, SCAMP1, SCAMP2, SCAMP5, SCYL2, SH3GL1, SH3GL3, SLA2, SLC11A1, SLC11A2, SLC26A7, SLC29A3, SLC30A4, SLC39A4, SLC48A1, SLC6A4, SLC9A6, SLC9A7, SLC9A9, SNF8, SNX1, SNX13, SNX16, SNX17, SNX18,
SNX2, SNX20, SNX25, SNX27, SNX3, SNX4, SNX5, SNX6, SNX8, SORT1, SPG21, SPPL2A, SPPL2B, STAM, STAM2, STARD3, STARD3NL, STEAP1, STEAP2, STEAP3, STX12, STX7, STX8, SUN2, SYNDIG1,
SYT5, TAB1, TAB2, TAB3, TBC1D5, TBK1, TCIRG1, TF, TICAM1, TLR3, TLR4, TLR7, TLR8, TLR9, TM9SF2, TMBIM1, TMEM106B, TMEM163, TMEM165, TMEM59, TMEM9, TOM1L1, TPCN1, TPCN2, TRAF6,
TSG101, TYRP1, UBA1, UBA52, UBB, UBC, UBE2D3, VAC14, VAMP7, VAMP8, VPS11, VPS16, VPS18, VPS25, VPS26A, VPS28, VPS29, VPS33A, VPS33B, VPS37A, VPS37B, VPS37C, VPS37D, VPS39, VPS45,
VPS4A, VPS4B, VPS52, VPS53, VTA1, VTI1A, VTI1B, WASHC1, WASHC2A, WASHC2C, WDR44, WIPI1, WLS, WNT3A, ZDHHC2, ZFYVE16, ZFYVE27, ZFYVE28, ZFYVE9, ZNRF2
